microRNA set: bile acid signaling pathway (GO:0038183)
Species: Homo sapiens
Database: miEAA, GO Annotations indirect mature

microRNAs (61):
- hsa-let-7a-5p
- hsa-miR-122-5p
- hsa-miR-124-3p
- hsa-miR-1250-3p
- hsa-miR-125b-5p
- hsa-miR-1262
- hsa-miR-1293
- hsa-miR-153-5p
- hsa-miR-192-3p
- hsa-miR-214-5p
- hsa-miR-27b-3p
- hsa-miR-2861
- hsa-miR-3165
- hsa-miR-3195
- hsa-miR-363-5p
- hsa-miR-3679-3p
- hsa-miR-4279
- hsa-miR-4438
- hsa-miR-4446-5p
- hsa-miR-4483
- hsa-miR-4659a-3p
- hsa-miR-4659b-3p
- hsa-miR-4691-5p
- hsa-miR-4701-3p
- hsa-miR-4731-5p
- hsa-miR-4766-5p
- hsa-miR-504-3p
- hsa-miR-548ac
- hsa-miR-548ae-3p
- hsa-miR-548ah-3p
- hsa-miR-548aj-3p
- hsa-miR-548am-3p
- hsa-miR-548aq-3p
- hsa-miR-548bb-3p
- hsa-miR-548d-3p
- hsa-miR-548h-3p
- hsa-miR-548j-3p
- hsa-miR-548x-3p
- hsa-miR-548z
- hsa-miR-580-3p
- hsa-miR-615-5p
- hsa-miR-6735-3p
- hsa-miR-6736-5p
- hsa-miR-6741-5p
- hsa-miR-6745
- hsa-miR-6748-3p
- hsa-miR-6749-5p
- hsa-miR-6756-5p
- hsa-miR-6766-5p
- hsa-miR-6792-3p
- hsa-miR-6795-3p
- hsa-miR-6807-5p
- hsa-miR-6826-3p
- hsa-miR-6880-5p
- hsa-miR-6887-3p
- hsa-miR-7151-3p
- hsa-miR-7155-5p
- hsa-miR-7704
- hsa-miR-8071
- hsa-miR-92a-3p
- hsa-miR-942-5p
